Organism: Homo sapiens
Source: miEAA, miRTarBase mature

microRNAs (152):
hsa-miR-101-3p, hsa-miR-103a-3p, hsa-miR-107, hsa-miR-122-5p, hsa-miR-1224-3p, hsa-miR-1225-5p, hsa-miR-1227-3p, hsa-miR-1229-5p, hsa-miR-1250-3p, hsa-miR-1257, hsa-miR-1260a, hsa-miR-1260b, hsa-miR-1264, hsa-miR-1273h-3p, hsa-miR-1295b-5p, hsa-miR-1304-3p, hsa-miR-135a-3p, hsa-miR-136-3p, hsa-miR-145-5p, hsa-miR-146b-3p, hsa-miR-1470, hsa-miR-150-5p, hsa-miR-15a-5p, hsa-miR-15b-5p, hsa-miR-16-5p,
hsa-miR-188-5p, hsa-miR-1912-3p, hsa-miR-195-5p, hsa-miR-202-5p, hsa-miR-2054, hsa-miR-2116-3p, hsa-miR-215-3p, hsa-miR-2467-3p, hsa-miR-25-3p, hsa-miR-29a-3p, hsa-miR-29b-3p, hsa-miR-29c-3p, hsa-miR-300, hsa-miR-302b-5p, hsa-miR-3064-3p, hsa-miR-3065-3p, hsa-miR-3121-3p, hsa-miR-3121-5p, hsa-miR-3130-5p, hsa-miR-3135b, hsa-miR-3163, hsa-miR-3173-5p, hsa-miR-32-5p, hsa-miR-329-5p, hsa-miR-331-5p,
hsa-miR-337-3p, hsa-miR-34c-3p, hsa-miR-3611, hsa-miR-363-3p, hsa-miR-3650, hsa-miR-3652, hsa-miR-365a-3p, hsa-miR-365b-3p, hsa-miR-3664-5p, hsa-miR-367-3p, hsa-miR-3678-3p, hsa-miR-3680-3p, hsa-miR-3686, hsa-miR-3688-3p, hsa-miR-3689d, hsa-miR-371b-3p, hsa-miR-380-3p, hsa-miR-381-3p, hsa-miR-382-3p, hsa-miR-3927-5p, hsa-miR-424-5p, hsa-miR-4261, hsa-miR-4286, hsa-miR-4289, hsa-miR-4326,
hsa-miR-4430, hsa-miR-4433a-5p, hsa-miR-4446-5p, hsa-miR-4482-5p, hsa-miR-450b-5p, hsa-miR-4524a-3p, hsa-miR-4524a-5p, hsa-miR-4524b-3p, hsa-miR-4524b-5p, hsa-miR-4540, hsa-miR-455-5p, hsa-miR-4639-3p, hsa-miR-4667-3p, hsa-miR-4678, hsa-miR-4695-3p, hsa-miR-4709-5p, hsa-miR-4711-3p, hsa-miR-4713-5p, hsa-miR-4716-5p, hsa-miR-4729, hsa-miR-4742-3p, hsa-miR-4746-3p, hsa-miR-4778-5p, hsa-miR-4802-3p, hsa-miR-497-5p,
hsa-miR-500a-5p, hsa-miR-500b-3p, hsa-miR-501-5p, hsa-miR-503-3p, hsa-miR-503-5p, hsa-miR-504-3p, hsa-miR-507, hsa-miR-511-5p, hsa-miR-518a-5p, hsa-miR-520d-5p, hsa-miR-524-5p, hsa-miR-527, hsa-miR-532-3p, hsa-miR-548aw, hsa-miR-548az-5p, hsa-miR-548c-3p, hsa-miR-548n, hsa-miR-548t-5p, hsa-miR-557, hsa-miR-5584-5p, hsa-miR-5588-3p, hsa-miR-582-5p, hsa-miR-593-3p, hsa-miR-646, hsa-miR-6509-5p,
hsa-miR-6516-5p, hsa-miR-656-3p, hsa-miR-6750-5p, hsa-miR-6773-3p, hsa-miR-6787-3p, hsa-miR-6794-3p, hsa-miR-6799-3p, hsa-miR-6817-3p, hsa-miR-6822-5p, hsa-miR-6830-3p, hsa-miR-6838-3p, hsa-miR-6838-5p, hsa-miR-6866-3p, hsa-miR-6873-3p, hsa-miR-6879-3p, hsa-miR-6887-3p, hsa-miR-6895-3p, hsa-miR-7-5p, hsa-miR-7110-3p, hsa-miR-767-5p, hsa-miR-7976, hsa-miR-7977, hsa-miR-874-3p, hsa-miR-92a-3p, hsa-miR-92b-3p,
hsa-miR-95-5p, hsa-miR-98-5p

microRNA set: REL
